Disease: congenital myasthenic syndrome 1B
Species: Caenorhabditis elegans
Database: Alliance of Genome Resources disease annotations
Description: A congenital myasthenic syndrome characterized by defects in postsynaptic neuromuscular junctions with early-onset progressive muscle weakness that has material basis in mutation in the CHRNA1 gene on chromosome 2q.
Identifier: DOID:0110662
Synonyms: CMS1B; congenital myasthenic syndrome 1B, fast-channel
Parent terms: is a autosomal dominant disease; is a autosomal recessive disease; is a Congenital Myasthenic Syndrome, Fast-Channel
Evidence codes: IEA electronic annotation

Associated genes (4):
- acr-8 (AcetylCholine Receptor): implicated via orthology, IEA based on CHRNA1 (Hsa)
- unc-38 (Acetylcholine receptor subunit alpha-type unc-38): implicated via orthology, IEA based on CHRNA1 (Hsa)
- unc-63 (Acetylcholine receptor subunit alpha-type unc-63): implicated via orthology, IEA based on CHRNA1 (Hsa)
- lev-8 (AcetylCholine Receptor): implicated via orthology, IEA based on CHRNA1 (Hsa)
